l-serine transmembrane transporter activity
Homo sapiens, Harmonizome dataset GO Molecular Function Annotations 2015

Catalysis of the transfer of L-serine from one side of a membrane to the other. L-serine is the L-enantiomer of 2-amino-3-hydroxypropanoic acid. (Gene Ontology, GO_0015194)

Link: http://amigo.geneontology.org/amigo/term/GO:0015194
Set type: molecular function

Genes (8):
SLC1A4, SERINC1, SLC38A7, SERINC3, SERINC5, SERINC2, SLC7A10, SLC1A5
